Organism: Drosophila melanogaster
Source: FlyBase phenotype annotations (phenotypic class, or the anatomical structure affected)

Genes whose perturbation gives this phenotype (10):
- up (upheld): up<int-4> PMID:6811687
- N (Notch): N<l1N-ts1> PMID:9502718
- br (broad): br<rbp-5> PMID:10547365; br<rbp-5> PMID:9013928; br<rbp-4> PMID:9013928; 3 more
- flw (flapwing): flw<1> PMID:6811687; flw<2> PMID:6811687; flw<3> PMID:6811687; 1 more
- vg (vestigial): vg<1> PMID:11740944; vg<83b27-R> PMID:11740944
- Flutter (Flutter): Flutter<1> PMID:6811687
- ben (bendless): ben<1> PMID:8320599; ben<P2> PMID:8320599
- wupA (wings up A): wupA<hdp-5> PMID:6811687; wupA<hdp-2> PMID:6811687; wupA<hdp-3> PMID:7680094
- vtw (vertical wings): vtw<1>; vtw<2> PMID:6811687
- ap (apterous): ap<rK568> PMID:11076753; ap<4> PMID:11076753

Phenotype: tergosternal muscle cell
Any muscle cell (FBbt:00005074) that is part of some tergosternal muscle (FBbt:00058893).
Identifier: FBbt:00003372
Synonyms: anterior tergosternal muscle cell; ATS muscle cell; DVM I cell
Parent terms: is a dorsal ventral indirect flight muscle cell; part of tergosternal muscle
Child terms with annotated genes: muscle cell of tergosternal muscle 47a (3); muscle cell of tergosternal muscle 47b (3); muscle cell of tergosternal muscle 47c (3)
